Organism: Xenopus tropicalis
Source: Alliance of Genome Resources disease annotations
Evidence codes: IEA electronic annotation

Associated genes (1):
- traf3 (TNF receptor associated factor 3): implicated via orthology, IEA based on TRAF3 (Hsa)

Disease: immunodeficiency 132A
A primary immunodeficiency disease that is characterized by increased susceptibility to infection with certain pathogens and that has material basis in heterozygous dominant-negative mutation in the TRAF3 gene on chromosome 14q32.
Identifier: DOID:0061101
Synonyms: Herpes Simplex Encephalitis 3; IIAE5; IMD132A; TRAF3 HAPLOINSUFFICIENCY
Parent terms: is a autosomal dominant disease; is a primary immunodeficiency disease; is a Herpes Simplex Encephalitis
